Organism: Homo sapiens
Source: Rat Genome Database disease ontology annotations
Evidence codes: IAGP association of genotype and phenotype

Genes annotated directly (2):
- PSAT1 (phosphoserine aminotransferase 1): IAGP from ClinVar PMID:16199547
- PSPH (phosphoserine phosphatase): IAGP from ClinVar PMID:24033266

Further genes annotated to more specific terms (1):
PHGDH

Disease: serine deficiency
An amino acid metabolic disorder that has material basis in defects in the biosynthesis of the amino acid L-serine.
Identifier: DOID:0050721
Synonyms: neurometabolic disorder due to serine deficiency
Parent terms: is a amino acid metabolic disorder
Child terms with annotated genes: PHGDH deficiency (1); PSAT deficiency (1); PSPH deficiency (1); Neu-Laxova syndrome 2 (1); Neu-Laxova syndrome 1 (2)
